microRNA set: activin receptor signaling pathway (GO:0032924)
Species: Homo sapiens
Database: miEAA, GO Annotations indirect mature

microRNAs (464):
hsa-let-7a-3p, hsa-let-7a-5p, hsa-let-7b-3p, hsa-let-7b-5p, hsa-let-7c-5p, hsa-let-7d-5p, hsa-let-7f-1-3p, hsa-let-7f-2-3p, hsa-let-7f-5p, hsa-let-7g-5p, hsa-miR-101-3p, hsa-miR-103a-3p, hsa-miR-106a-3p, hsa-miR-106a-5p, hsa-miR-106b-5p, hsa-miR-107, hsa-miR-10a-5p, hsa-miR-10b-5p, hsa-miR-1185-1-3p, hsa-miR-1185-2-3p, hsa-miR-1207-3p, hsa-miR-122-5p, hsa-miR-1228-3p, hsa-miR-1236-3p, hsa-miR-125a-5p,
hsa-miR-125b-5p, hsa-miR-126-3p, hsa-miR-1260b, hsa-miR-1266-3p, hsa-miR-1267, hsa-miR-1276, hsa-miR-1277-5p, hsa-miR-128-3p, hsa-miR-1283, hsa-miR-1285-3p, hsa-miR-1289, hsa-miR-1301-3p, hsa-miR-1304-5p, hsa-miR-130a-3p, hsa-miR-130b-3p, hsa-miR-132-3p, hsa-miR-1321, hsa-miR-1324, hsa-miR-134-3p, hsa-miR-1343-3p, hsa-miR-135b-5p, hsa-miR-140-3p, hsa-miR-140-5p, hsa-miR-141-3p, hsa-miR-142-3p,
hsa-miR-142-5p, hsa-miR-143-3p, hsa-miR-144-3p, hsa-miR-144-5p, hsa-miR-145-3p, hsa-miR-145-5p, hsa-miR-1468-3p, hsa-miR-146a-5p, hsa-miR-147a, hsa-miR-148a-3p, hsa-miR-148b-3p, hsa-miR-153-3p, hsa-miR-154-5p, hsa-miR-155-5p, hsa-miR-15a-5p, hsa-miR-15b-5p, hsa-miR-16-5p, hsa-miR-17-5p, hsa-miR-181a-5p, hsa-miR-181c-5p, hsa-miR-182-5p, hsa-miR-183-5p, hsa-miR-186-5p, hsa-miR-188-5p, hsa-miR-18a-3p,
hsa-miR-18a-5p, hsa-miR-18b-5p, hsa-miR-190a-3p, hsa-miR-1915-3p, hsa-miR-192-3p, hsa-miR-192-5p, hsa-miR-193b-3p, hsa-miR-194-5p, hsa-miR-195-5p, hsa-miR-196a-3p, hsa-miR-196a-5p, hsa-miR-196b-5p, hsa-miR-197-3p, hsa-miR-1972, hsa-miR-199a-5p, hsa-miR-19a-3p, hsa-miR-19b-3p, hsa-miR-200a-3p, hsa-miR-200b-3p, hsa-miR-200c-3p, hsa-miR-202-5p, hsa-miR-203a-3p, hsa-miR-204-3p, hsa-miR-204-5p, hsa-miR-205-5p,
hsa-miR-2054, hsa-miR-206, hsa-miR-20a-5p, hsa-miR-20b-5p, hsa-miR-210-3p, hsa-miR-2115-3p, hsa-miR-212-3p, hsa-miR-214-5p, hsa-miR-215-5p, hsa-miR-216a-3p, hsa-miR-218-5p, hsa-miR-22-3p, hsa-miR-221-3p, hsa-miR-223-5p, hsa-miR-224-5p, hsa-miR-2276-5p, hsa-miR-2278, hsa-miR-23a-3p, hsa-miR-23b-3p, hsa-miR-23b-5p, hsa-miR-24-3p, hsa-miR-26a-5p, hsa-miR-26b-5p, hsa-miR-27a-3p, hsa-miR-27b-3p,
hsa-miR-297, hsa-miR-29b-1-5p, hsa-miR-300, hsa-miR-301a-3p, hsa-miR-301b-3p, hsa-miR-302a-5p, hsa-miR-302c-5p, hsa-miR-3065-5p, hsa-miR-31-3p, hsa-miR-31-5p, hsa-miR-3120-5p, hsa-miR-3121-3p, hsa-miR-3127-3p, hsa-miR-3133, hsa-miR-3135b, hsa-miR-3153, hsa-miR-3156-5p, hsa-miR-3187-5p, hsa-miR-3198, hsa-miR-323a-3p, hsa-miR-324-5p, hsa-miR-329-3p, hsa-miR-329-5p, hsa-miR-335-5p, hsa-miR-337-3p,
hsa-miR-338-3p, hsa-miR-342-3p, hsa-miR-34a-3p, hsa-miR-34a-5p, hsa-miR-34c-5p, hsa-miR-3529-3p, hsa-miR-3529-5p, hsa-miR-3609, hsa-miR-361-3p, hsa-miR-361-5p, hsa-miR-3613-3p, hsa-miR-362-3p, hsa-miR-362-5p, hsa-miR-365a-3p, hsa-miR-3661, hsa-miR-3666, hsa-miR-3680-3p, hsa-miR-3681-3p, hsa-miR-3682-5p, hsa-miR-3685, hsa-miR-369-3p, hsa-miR-3692-3p, hsa-miR-371a-5p, hsa-miR-371b-5p, hsa-miR-372-5p,
hsa-miR-373-5p, hsa-miR-374a-3p, hsa-miR-374a-5p, hsa-miR-374b-5p, hsa-miR-376a-3p, hsa-miR-376a-5p, hsa-miR-376b-3p, hsa-miR-376c-3p, hsa-miR-377-3p, hsa-miR-378g, hsa-miR-379-5p, hsa-miR-381-3p, hsa-miR-384, hsa-miR-3927-3p, hsa-miR-3941, hsa-miR-3973, hsa-miR-3976, hsa-miR-412-3p, hsa-miR-421, hsa-miR-424-5p, hsa-miR-425-5p, hsa-miR-4263, hsa-miR-4266, hsa-miR-4270, hsa-miR-4279,
hsa-miR-4282, hsa-miR-4290, hsa-miR-4294, hsa-miR-4295, hsa-miR-4309, hsa-miR-4310, hsa-miR-4311, hsa-miR-4326, hsa-miR-4436b-5p, hsa-miR-4441, hsa-miR-4442, hsa-miR-4451, hsa-miR-4464, hsa-miR-4469, hsa-miR-4479, hsa-miR-448, hsa-miR-4480, hsa-miR-4486, hsa-miR-449a, hsa-miR-449b-5p, hsa-miR-4502, hsa-miR-452-5p, hsa-miR-4528, hsa-miR-454-3p, hsa-miR-4638-3p,
hsa-miR-4639-3p, hsa-miR-4643, hsa-miR-4646-5p, hsa-miR-4650-5p, hsa-miR-4659a-3p, hsa-miR-4659b-3p, hsa-miR-466, hsa-miR-4666a-3p, hsa-miR-4668-5p, hsa-miR-4671-3p, hsa-miR-4695-5p, hsa-miR-4698, hsa-miR-4699-3p, hsa-miR-4709-3p, hsa-miR-4712-5p, hsa-miR-4724-5p, hsa-miR-4726-3p, hsa-miR-4728-3p, hsa-miR-4736, hsa-miR-4739, hsa-miR-4742-3p, hsa-miR-4748, hsa-miR-4756-5p, hsa-miR-4757-5p, hsa-miR-4761-5p,
hsa-miR-4779, hsa-miR-4783-5p, hsa-miR-4789-3p, hsa-miR-4789-5p, hsa-miR-4796-3p, hsa-miR-4799-5p, hsa-miR-483-3p, hsa-miR-484, hsa-miR-486-5p, hsa-miR-490-3p, hsa-miR-491-5p, hsa-miR-495-3p, hsa-miR-495-5p, hsa-miR-497-5p, hsa-miR-499a-3p, hsa-miR-499b-3p, hsa-miR-500b-5p, hsa-miR-501-5p, hsa-miR-5011-5p, hsa-miR-503-3p, hsa-miR-503-5p, hsa-miR-504-5p, hsa-miR-5047, hsa-miR-505-3p, hsa-miR-5087,
hsa-miR-5088-3p, hsa-miR-5089-3p, hsa-miR-511-3p, hsa-miR-513a-5p, hsa-miR-515-5p, hsa-miR-5189-5p, hsa-miR-518a-3p, hsa-miR-518b, hsa-miR-518c-3p, hsa-miR-518d-3p, hsa-miR-518f-3p, hsa-miR-5197-3p, hsa-miR-519a-3p, hsa-miR-519b-3p, hsa-miR-519c-3p, hsa-miR-519d-3p, hsa-miR-519d-5p, hsa-miR-519e-5p, hsa-miR-526b-3p, hsa-miR-541-5p, hsa-miR-545-5p, hsa-miR-548a-3p, hsa-miR-548a-5p, hsa-miR-548aa, hsa-miR-548ab,
hsa-miR-548ac, hsa-miR-548ad-5p, hsa-miR-548ae-5p, hsa-miR-548ag, hsa-miR-548ah-5p, hsa-miR-548ai, hsa-miR-548aj-5p, hsa-miR-548ak, hsa-miR-548am-5p, hsa-miR-548ap-3p, hsa-miR-548ap-5p, hsa-miR-548aq-5p, hsa-miR-548ar-3p, hsa-miR-548ar-5p, hsa-miR-548as-5p, hsa-miR-548au-3p, hsa-miR-548au-5p, hsa-miR-548av-3p, hsa-miR-548aw, hsa-miR-548ay-5p, hsa-miR-548az-3p, hsa-miR-548az-5p, hsa-miR-548b-5p, hsa-miR-548ba, hsa-miR-548bb-3p,
hsa-miR-548bb-5p, hsa-miR-548c-3p, hsa-miR-548c-5p, hsa-miR-548d-3p, hsa-miR-548d-5p, hsa-miR-548e-3p, hsa-miR-548f-3p, hsa-miR-548f-5p, hsa-miR-548g-3p, hsa-miR-548g-5p, hsa-miR-548h-3p, hsa-miR-548h-5p, hsa-miR-548i, hsa-miR-548j-5p, hsa-miR-548o-5p, hsa-miR-548t-3p, hsa-miR-548t-5p, hsa-miR-548w, hsa-miR-548x-5p, hsa-miR-548y, hsa-miR-548z, hsa-miR-551b-5p, hsa-miR-552-5p, hsa-miR-5571-3p, hsa-miR-5571-5p,
hsa-miR-5582-3p, hsa-miR-559, hsa-miR-561-3p, hsa-miR-567, hsa-miR-5680, hsa-miR-5688, hsa-miR-5689, hsa-miR-5692b, hsa-miR-5692c, hsa-miR-5695, hsa-miR-570-3p, hsa-miR-570-5p, hsa-miR-5701, hsa-miR-5702, hsa-miR-574-3p, hsa-miR-574-5p, hsa-miR-576-5p, hsa-miR-577, hsa-miR-583, hsa-miR-587, hsa-miR-589-3p, hsa-miR-590-5p, hsa-miR-603, hsa-miR-6072, hsa-miR-6080,
hsa-miR-612, hsa-miR-6134, hsa-miR-616-3p, hsa-miR-616-5p, hsa-miR-624-3p, hsa-miR-631, hsa-miR-642a-5p, hsa-miR-6501-3p, hsa-miR-6501-5p, hsa-miR-6509-3p, hsa-miR-6509-5p, hsa-miR-6514-3p, hsa-miR-6515-3p, hsa-miR-6516-5p, hsa-miR-652-3p, hsa-miR-670-3p, hsa-miR-6715a-3p, hsa-miR-6715b-3p, hsa-miR-6731-3p, hsa-miR-6733-5p, hsa-miR-6739-5p, hsa-miR-6742-3p, hsa-miR-6744-3p, hsa-miR-6749-3p, hsa-miR-675-3p,
hsa-miR-6754-5p, hsa-miR-6756-3p, hsa-miR-6758-5p, hsa-miR-676-5p, hsa-miR-6764-5p, hsa-miR-6768-5p, hsa-miR-6780a-3p, hsa-miR-6783-3p, hsa-miR-6783-5p, hsa-miR-6794-3p, hsa-miR-6795-3p, hsa-miR-6800-5p, hsa-miR-6802-5p, hsa-miR-6809-5p, hsa-miR-6811-3p, hsa-miR-6814-5p, hsa-miR-6826-3p, hsa-miR-6831-5p, hsa-miR-6837-3p, hsa-miR-6838-5p, hsa-miR-6840-3p, hsa-miR-6845-3p, hsa-miR-6852-5p, hsa-miR-6856-5p, hsa-miR-6860,
hsa-miR-6867-5p, hsa-miR-6872-3p, hsa-miR-6875-3p, hsa-miR-6881-3p, hsa-miR-6887-3p, hsa-miR-6888-3p, hsa-miR-6891-3p, hsa-miR-6892-3p, hsa-miR-7-5p, hsa-miR-708-5p, hsa-miR-7106-5p, hsa-miR-7113-5p, hsa-miR-7114-5p, hsa-miR-7152-5p, hsa-miR-7156-3p, hsa-miR-7157-5p, hsa-miR-765, hsa-miR-770-5p, hsa-miR-7854-3p, hsa-miR-7975, hsa-miR-7977, hsa-miR-8062, hsa-miR-8063, hsa-miR-8075, hsa-miR-8076,
hsa-miR-8083, hsa-miR-8485, hsa-miR-888-5p, hsa-miR-92a-3p, hsa-miR-92b-3p, hsa-miR-93-5p, hsa-miR-933, hsa-miR-937-5p, hsa-miR-939-3p, hsa-miR-944, hsa-miR-95-5p, hsa-miR-96-3p, hsa-miR-98-3p, hsa-miR-98-5p
